# adenyl ribonucleotide binding

Organism: Nakaseomyces glabratus CBS 138
Source: Gene Ontology annotations
Aspect: molecular function
Further genes annotated only to more specific terms: 413
Evidence codes: IEA electronic annotation

Binding to an adenyl ribonucleotide, any compound consisting of adenosine esterified with (ortho)phosphate or an oligophosphate at any hydroxyl group on the ribose moiety.

Genes annotated directly (1):
- ATP1 (F1F0 ATP synthase subunit alpha): enables, IEA

Identifier: GO:0032559
Parent terms: is a adenyl nucleotide binding; is a purine ribonucleotide binding
Child terms with annotated genes: ATP binding (410); AMP binding (4); cAMP binding (1); ADP binding (2)
